Organism: Homo sapiens
Source: DSigDB
Evidence: approved drug, ChEMBL activity

Targets (2):
- P2RY2 (purinergic receptor P2Y2)
- CHRM1 (cholinergic receptor muscarinic 1)

Compound: carbachol
